# GO0016323 basolateral plasma membrane

Organism: Rattus norvegicus
Source: miEAA, miRWalk GO mature

microRNAs (10):
- rno-miR-290
- rno-miR-1-3p
- rno-miR-383-5p
- rno-miR-30a-3p
- rno-miR-342-3p
- rno-miR-99a-5p
- rno-miR-99b-5p
- rno-miR-223-3p
- rno-miR-100-5p
- rno-miR-150-5p
